Organism: Homo sapiens
Source: miEAA, miRTarBase mature

microRNAs (46):
- hsa-miR-4524a-3p
- hsa-miR-6893-5p
- hsa-miR-650
- hsa-miR-4330
- hsa-miR-6786-3p
- hsa-miR-147a
- hsa-miR-4707-5p
- hsa-miR-519d-3p
- hsa-miR-210-3p
- hsa-miR-548aa
- hsa-miR-20b-5p
- hsa-miR-4670-3p
- hsa-miR-6501-3p
- hsa-miR-5193
- hsa-miR-106b-5p
- hsa-miR-6763-3p
- hsa-miR-574-5p
- hsa-miR-6768-3p
- hsa-miR-548t-3p
- hsa-miR-3611
- hsa-miR-940
- hsa-miR-181b-5p
- hsa-miR-5010-3p
- hsa-miR-5587-3p
- hsa-miR-20a-5p
- hsa-miR-4443
- hsa-miR-1827
- hsa-miR-4768-3p
- hsa-miR-17-5p
- hsa-miR-6774-3p
- hsa-miR-6867-5p
- hsa-miR-198
- hsa-miR-7847-3p
- hsa-miR-296-3p
- hsa-miR-4722-5p
- hsa-miR-2113
- hsa-miR-3612
- hsa-miR-6880-5p
- hsa-miR-5091
- hsa-miR-660-3p
- hsa-miR-5196-3p
- hsa-miR-6818-5p
- hsa-miR-548ap-3p
- hsa-miR-6749-3p
- hsa-miR-93-5p
- hsa-miR-6808-5p

microRNA set: ARHGAP35
